Compound: 2-AMINOTHIAZOLE
Species: Homo sapiens
Database: DSigDB
Evidence: PubChem bioassay activity

Targets (1):
- ESR1 (estrogen receptor 1): Potency 29.8493 uM
